Factor: CAT (catalase) (part 1 of 3)
Species: Homo sapiens
Database: GTRD 20.06
Method: at least one ChIP-seq meta-cluster of the factor in the promoter, -1000 to +100 bp from the transcription start site

Bound genes (8513):
A1BG, A1BG-AS1, A2M-AS1, AAAS, AADAT, AAK1, AAMDC, AANAT, AARD, ABAT, ABCA1, ABCA13, ABCA17P, ABCA2, ABCA3, ABCA5, ABCA7, ABCB4, ABCB6, ABCB9, ABCC11, ABCC13, ABCC4, ABCC5, ABCC8,
ABCD1P2, ABCD3, ABCG1, ABCG2, ABHD1, ABHD11, ABHD12, ABHD14A, ABHD14A-ACY1, ABHD14B, ABHD15, ABHD17A, ABHD17B, ABHD17C, ABHD18, ABHD3, ABHD4, ABHD5, ABHD6, ABHD8, ABI3, ABITRAM, ABL1, ABL2, ABLIM2,
ABLIM3, ABO, ABR, ABTB3, AC000035.1, AC002094.4, AC002368.1, AC002456.1, AC002470.1, AC002480.4, AC003070.1, AC003986.2, AC004156.1, AC004528.1, AC004528.2, AC004637.1, AC004706.1, AC004803.1, AC004839.2, AC004882.2, AC004895.1, AC005224.1, AC005225.2, AC005262.2, AC005288.1,
AC005332.1, AC005379.1, AC005486.1, AC005523.1, AC005586.2, AC005597.1, AC005609.2, AC005618.2, AC005920.1, AC006058.3, AC006115.1, AC006483.2, AC007283.1, AC007384.1, AC007563.2, AC007656.2, AC007686.3, AC007834.1, AC008060.2, AC008406.3, AC008543.5, AC008608.2, AC008622.2, AC008734.2, AC008735.2,
AC008738.1, AC008738.7, AC008763.1, AC009061.1, AC009126.1, AC009487.1, AC009487.3, AC009495.3, AC009955.3, AC009961.1, AC010198.1, AC010223.1, AC010271.2, AC010319.3, AC010336.1, AC010336.3, AC010542.5, AC010729.2, AC010735.2, AC010907.1, AC010913.1, AC010969.1, AC010980.1, AC010997.3, AC010997.5,
AC011445.1, AC011445.2, AC011455.1, AC011461.1, AC011474.2, AC011498.1, AC011498.2, AC011603.3, AC011676.4, AC011815.2, AC012150.1, AC012322.1, AC012414.5, AC012485.1, AC012531.1, AC015813.4, AC016027.1, AC016257.1, AC016396.2, AC016737.2, AC016773.1, AC017100.1, AC018553.1, AC018553.2, AC018638.6,
AC018653.1, AC018680.1, AC018692.3, AC018730.1, AC018755.1, AC018926.2, AC019257.2, AC020922.4, AC020928.2, AC021134.1, AC021188.1, AC021491.1, AC021549.1, AC022007.1, AC022098.2, AC022098.4, AC022154.1, AC022182.1, AC022188.1, AC022364.1, AC022509.3, AC022784.3, AC022915.3, AC023790.2, AC024267.6,
AC024651.2, AC025287.2, AC025580.3, AC026202.2, AC026202.3, AC026471.5, AC026691.1, AC027031.2, AC027088.1, AC027290.1, AC027449.1, AC027601.3, AC027644.3, AC034206.1, AC040174.1, AC040914.1, AC040934.1, AC048341.2, AC061961.1, AC064834.1, AC064836.3, AC067750.1, AC067930.1, AC068025.1, AC068205.1,
AC068446.2, AC068473.5, AC068580.1, AC068790.6, AC068987.2, AC069285.2, AC073050.1, AC073263.2, AC073314.1, AC073842.2, AC074050.2, AC078909.1, AC079174.1, AC079336.1, AC079447.1, AC079610.1, AC079790.1, AC079834.2, AC079949.1, AC079949.2, AC080188.1, AC083841.3, AC083843.2, AC084125.1, AC084809.1,
AC087623.2, AC087752.3, AC090358.1, AC090630.1, AC090983.1, AC091212.1, AC091564.5, AC091588.1, AC091729.2, AC091951.2, AC091965.1, AC092117.1, AC092119.3, AC092468.1, AC092535.4, AC092675.2, AC092720.1, AC093152.1, AC093459.1, AC096536.2, AC096711.2, AC097724.1, AC098614.1, AC098828.2, AC098934.4,
AC099567.1, AC099684.3, AC099811.5, AC100775.1, AC100778.2, AC100778.3, AC100835.1, AC103702.1, AC103724.3, AC104002.3, AC104472.1, AC104564.4, AC104985.1, AC105137.2, AC106028.2, AC106739.1, AC106744.1, AC106789.1, AC106795.3, AC106886.3, AC107373.2, AC108025.1, AC108865.1, AC109349.1, AC109462.3,
AC110285.5, AC110285.6, AC112236.2, AC113194.1, AC113398.2, AC114730.2, AC118553.1, AC118755.2, AC119403.1, AC119427.1, AC120498.10, AC120498.9, AC121338.2, AC124283.3, AC126175.2, AC126177.3, AC127002.2, AC128687.2, AC128709.1, AC131157.1, AC134043.2, AC134682.1, AC134772.1, AC135050.3, AC135050.5,
AC139493.2, AC139530.1, AC140725.1, AC145207.1, AC145207.7, AC211433.2, AC233280.1, AC242426.2, AC242426.3, AC243547.2, AC243585.2, AC243773.1, AC243829.1, AC244452.3, AC244453.2, AC244517.11, AC244517.4, AC254629.1, ACAA1, ACAA2, ACACA, ACACB, ACAD10, ACADL, ACADS,
ACAN, ACAP2, ACAP3, ACBD4, ACBD7, ACD, ACER3, ACHE, ACKR3, ACOT11, ACOT12, ACOT4, ACOX3, ACOXL, ACP1, ACP5, ACP6, ACP7, ACRBP, ACSBG1, ACSF2, ACSF3, ACSL4, ACSL6, ACSS2,
ACSS3, ACTA1, ACTB, ACTG1, ACTL6B, ACTN2, ACTN3, ACTN4, ACTR1B, ACTR2, ACTR3C, ACVR1B, ACVR1C, ACVR2A, ACVR2B, ACVRL1, ACY1, ACYP2, ADAD1, ADAD2, ADAM10, ADAM19, ADAM22, ADAM32, ADAM33,
ADAM3A, ADAM8, ADAMTS1, ADAMTS10, ADAMTS12, ADAMTS16, ADAMTS16-DT, ADAMTS17, ADAMTS18, ADAMTS19, ADAMTS2, ADAMTS20, ADAMTS3, ADAMTS7P1, ADAMTSL1, ADAMTSL2, ADAMTSL3, ADAMTSL5, ADAP1, ADAR, ADARB1, ADCK1, ADCK5, ADCY1, ADCY10P1,
ADCY2, ADCY3, ADCY4, ADCY7, ADCY8, ADCY9, ADCYAP1R1, ADD2, ADD3, ADGB, ADGB-DT, ADGRA3P1, ADGRB2, ADGRF3, ADGRG4, ADGRL1, ADGRL4, ADGRV1, ADHFE1, ADISSP, ADM2, ADNP, ADNP-AS1, ADNP2, ADORA1,
ADORA2B, ADPGK, ADPRH, ADPRM, ADPRS, ADRA1A, ADRA1B, ADRA1D, ADRA2A, ADRA2B, ADRB1, ADRM1, ADSS1, AEBP1, AEBP2, AEN, AF038458.2, AF067845.5, AF106564.1, AF186192.1, AF186192.3, AF213884.3, AFAP1L1, AFAP1L2, AFDN,
AFF1, AFF2, AFF3, AGAP1, AGAP2, AGAP3, AGAP4, AGBL4, AGBL5, AGBL5-AS1, AGMO, AGO1, AGO2, AGPAT2, AGPAT3, AGPAT5, AGRN, AGTPBP1, AGTR1, AHCTF1, AHCY, AHCYL1, AHDC1, AHNAK, AHNAK2,
AIFM3, AIRE, AJAP1, AJM1, AJUBA, AK1, AK2, AK3, AK4, AK5, AK6, AK7, AKAIN1, AKAP1, AKAP1-DT, AKAP11, AKAP12, AKAP17A, AKAP19, AKAP2, AKAP7, AKAP8, AKAP8L, AKIRIN1, AKIRIN2,
AKR7L, AKT1, AKT3, AL008635.1, AL020996.1, AL022313.2, AL022322.1, AL023806.1, AL031600.3, AL031710.2, AL031848.1, AL031848.2, AL033528.2, AL035404.2, AL049597.2, AL049780.2, AL049796.1, AL049870.3, AL080276.2, AL117335.1, AL117379.1, AL118522.1, AL121578.3, AL121761.1, AL121820.2,
AL121906.1, AL133255.1, AL133346.1, AL133387.1, AL135960.1, AL136131.3, AL136307.1, AL137060.3, AL138762.1, AL138831.1, AL138995.1, AL139035.1, AL139420.2, AL139824.1, AL157871.6, AL157888.1, AL158152.2, AL158211.3, AL160313.1, AL160411.1, AL161669.3, AL161729.1, AL161729.2, AL161756.1, AL161772.1,
AL161785.3, AL162386.2, AL162412.1, AL353593.1, AL353801.3, AL353803.4, AL354707.1, AL354811.1, AL355001.2, AL356652.1, AL356859.1, AL358473.1, AL359182.1, AL359237.1, AL359397.1, AL359711.2, AL359764.1, AL390294.1, AL390816.2, AL390860.1, AL391069.3, AL391095.2, AL392172.1, AL442128.2, AL445288.1,
AL445645.1, AL450344.3, AL450990.1, AL450992.1, AL451007.2, AL500522.1, AL512625.2, AL513211.1, AL513320.1, AL589739.1, AL589843.1, AL591643.1, AL592166.1, AL592464.2, AL596087.3, AL645924.1, AL663074.1, AL713866.1, AL732314.6, AL807752.3, ALDH1A2, ALDH1A3, ALDH1A3-AS1, ALDH1L2, ALDH4A1,
ALG1, ALG12, ALG1L9P, ALG2, ALG6, ALK, ALKAL1, ALKAL2, ALKBH4, ALKBH7, ALOX12, ALOX12B, ALOX15, ALOX5, AMDHD1, AMDHD2, AMER3, AMFR, AMIGO1, AMN, AMOT, AMOTL1, AMOTL2, AMPH, AMZ1,
AMZ2, ANAPC13, ANAPC5, ANGEL1, ANGPTL4, ANHX, ANK1, ANK3, ANKAR, ANKDD1A, ANKFY1, ANKH, ANKHD1-DT, ANKIB1, ANKLE1, ANKMY1, ANKRD10, ANKRD11, ANKRD13A, ANKRD13B, ANKRD13D, ANKRD16, ANKRD17, ANKRD17-DT, ANKRD18B,
ANKRD20A11P, ANKRD20A18P, ANKRD20A5P, ANKRD20A8P, ANKRD23, ANKRD27, ANKRD28, ANKRD30A, ANKRD30B, ANKRD30BL, ANKRD33, ANKRD33BP1, ANKRD34C-AS1, ANKRD36, ANKRD36B, ANKRD36C, ANKRD39, ANKRD40, ANKRD53, ANKRD54, ANKRD60, ANKRD62, ANKRD63, ANKRD9, ANKS1B,
ANKS3, ANKS6, ANKZF1, ANLN, ANO1, ANO10, ANO4, ANO7, ANP32A, ANP32BP1, ANP32E, ANPEP, ANTKMT, ANTXR2, ANXA11, ANXA2, ANXA4, ANXA5, AOPEP, AP000282.1, AP000547.3, AP000640.1, AP000692.2, AP000697.1, AP000894.3,
AP000936.1, AP001046.1, AP001062.1, AP001062.2, AP001062.3, AP001107.2, AP001107.5, AP001107.6, AP001160.3, AP001178.1, AP001269.4, AP001412.1, AP001432.1, AP001453.1, AP001476.2, AP001505.1, AP002478.2, AP002770.1, AP003068.1, AP003068.3, AP003119.3, AP003555.2, AP003559.1, AP003680.1, AP005264.1,
AP005901.2, AP006587.1, AP006621.1, AP1S1, AP2A1, AP2A2, AP3B2, AP3D1, AP3M2, AP3S1, AP4E1, AP4M1, AP4S1, AP5B1, AP5S1, AP5Z1, APBA1, APBA2, APBA3, APBB1, APBB2, APBB3, APC2, APCDD1, APCDD1L-DT,
APEH, APH1B, APLP1, APOB, APPL1, APTR, APTX, AQP3, AQP4, AQP5, ARAP1, ARAP3, ARF1, ARFGAP2, ARFGEF1, ARFGEF1-DT, ARFGEF2, ARFRP1, ARHGAP10, ARHGAP17, ARHGAP20, ARHGAP21, ARHGAP22, ARHGAP23, ARHGAP27,
ARHGAP28, ARHGAP29-AS1, ARHGAP31-AS1, ARHGAP32, ARHGAP33, ARHGAP39, ARHGAP4, ARHGAP42, ARHGAP42P3, ARHGAP44, ARHGAP45, ARHGAP5, ARHGAP6, ARHGAP8, ARHGAP9, ARHGDIA, ARHGDIG, ARHGEF1, ARHGEF10L, ARHGEF18, ARHGEF19, ARHGEF25, ARHGEF26, ARHGEF26-AS1, ARHGEF28,
ARHGEF33, ARHGEF37, ARHGEF39, ARHGEF4, ARHGEF4-AS1, ARHGEF40, ARHGEF7, ARHGEF7-AS2, ARID1A, ARID1B, ARID3A, ARID3C, ARID4A, ARID4B, ARID5A, ARIH1, ARK2C, ARL10, ARL4C, ARL5A, ARL6IP4, ARL8B, ARMC10, ARMC3, ARMC5,
ARMC6, ARMCX4, ARMH1, ARMH3, ARPC1B, ARPC5L, ARPIN, ARPIN-AP3S2, ARPP21, ARRB1, ARRDC1-AS1, ARRDC3, ARRDC3-AS1, ARSD, ARSI, ARV1, ARVCF, ARX, AS3MT, ASAP2, ASAP3, ASH1L, ASIC1, ASIC2, ASIC3,
ASL, ASPA, ASPHD2, ASPSCR1, ASTN1, ASTN2, ASXL1, ASXL3, ASZ1, ATAD3A, ATCAY, ATE1, ATF1, ATG10, ATG12, ATG13, ATG16L2, ATG2A, ATG4B, ATG4D, ATG9A, ATG9B, ATIC, ATL1, ATL2,
ATL3, ATMIN, ATMINP1, ATN1, ATOH8, ATOSA, ATP10A, ATP11A, ATP11B, ATP12A, ATP13A1, ATP13A2, ATP1A1, ATP1A1-AS1, ATP1A3, ATP1B2, ATP1B3, ATP2A1, ATP2A1-AS1, ATP2B2, ATP2B3, ATP2C1, ATP2C2, ATP4A, ATP5F1A,
ATP5F1D, ATP5F1E, ATP5MJ, ATP5PD, ATP6AP1, ATP6AP1-DT, ATP6AP2, ATP6V0B, ATP6V0CP3, ATP6V1A, ATP6V1B2, ATP6V1C2, ATP6V1E2, ATP8A2, ATP8B1, ATP8B2, ATP9A, ATP9B, ATPAF1, ATPAF2, ATPSCKMT, ATRAID, ATRNL1, ATXN1L, ATXN2,
ATXN2-AS, ATXN3, ATXN7, ATXN7L2, ATXN7L3, ATXN8OS, AUH, AUNIP, AURKAIP1, AUTS2, AVPR1B, AVPR1B-DT, AXIN1, AXIN2, AZIN1, AZIN2, B3GALNT1, B3GALNT2, B3GALT4, B3GALT5, B3GALT5-AS1, B3GAT2, B3GNT2, B3GNT4, B3GNT5,
B3GNT7, B4GALNT1, B4GALNT3, B4GALNT4, B4GALT1-AS1, B4GALT2, B4GALT4, B4GALT6, B4GALT7, B4GAT1-DT, BAALC, BACC1, BAD, BAG1, BAG5, BAHCC1, BAIAP2L2, BANF1, BANP, BAP1, BARHL1, BARHL2, BARX2, BASP1, BASP1-AS1,
BATF3, BAX, BAZ1B, BBIP1, BBOF1, BBX, BCAM, BCAN, BCAP29, BCAR3, BCAT1, BCAT2, BCKDK, BCL11A, BCL2, BCL2L1, BCL2L10, BCL2L11, BCL3, BCL6, BCL7A, BCL7C, BCL9, BCL9L, BCOR,
BCR, BCRP8, BDH1, BDNF, BEAN1, BEND3, BEND4, BEND5, BET1L, BHLHE22, BHLHE23, BHLHE40, BICC1, BICD1, BICD2, BICDL1, BICDL2, BICRA, BICRA-AS2, BICRAL, BID, BIK, BIN2, BIVM, BLCAP,
BLTP1, BLTP2, BLTP3B, BLTP3B-DT, BLVRB, BMAL2, BMF, BMI1, BMP1, BMP4, BMP7, BMP8A, BMPER, BMPR1A, BMPR2, BMS1, BNC1, BOD1, BOLL, BOP1, BPHL, BRAP, BRAT1, BRD3, BRD3OS,
BRD4, BRD7P5, BRD9, BRF1, BRI3, BRINP1, BRINP2, BRME1, BRPF1, BRSK1, BRSK2, BSG, BSN, BSN-DT, BSPRY, BTBD19, BTBD3, BTBD6, BTBD7, BTG1, BTNL9, BTRC, BX072579.2, BZW1, BZW1-AS1,
C10orf53, C10orf67, C10orf67-AS1, C10orf95-AS1, C11orf24, C11orf87, C11orf91, C11orf96, C12orf56, C12orf75, C14orf132, C14orf39, C17orf107, C17orf58, C17orf75, C18orf32, C19orf67, C19orf73, C1GALT1, C1orf159, C1orf167, C1orf21-DT, C1orf216, C1orf35, C1orf50,
C1orf53, C1orf94, C1QBP, C1QL1, C1QL2, C1QTNF12, C1QTNF2, C1QTNF8, C2, C21orf91, C2CD2, C2CD2L, C2CD4B, C2CD4C, C2orf15, C2orf72, C2orf92, C3orf18, C3orf62, C3orf70, C3orf80, C4orf36, C5orf24, C5orf52, C5orf63,
C6orf132, C6orf141, C6orf47, C7orf25, C7orf57, C8orf34, C8orf76, C8orf82, C8orf88, C9orf163, C9orf50, C9orf78, C9orf85, CA10, CA12, CA2, CA7, CA8, CA9, CAB39, CABCOCO1, CABIN1, CABLES1, CABP1, CABP1-DT,
CABP7-DT, CABYR, CACHD1, CACNA1A, CACNA1B, CACNA1D, CACNA1E, CACNA1F, CACNA1G, CACNA1H, CACNA2D1, CACNA2D3, CACNB1, CACNB2, CACNB3, CACNB4, CACNG2, CACNG4, CACNG5, CACNG6, CACNG7, CACTIN, CACYBPP3, CAD, CADM2,
CADM3, CADPS, CADPS2, CALCB, CALCR, CALHM2, CALHM6, CALY, CAMK1, CAMK1D, CAMK2B, CAMK2D, CAMK2N1, CAMK2N2, CAMK4, CAMKK2, CAMKV, CAMSAP3, CAMTA1, CAND2, CANT1, CANX, CAP1P2, CAPN1, CAPN1-AS1,
CAPN10, CAPN10-DT, CAPN12, CAPN14, CAPN15, CAPN5, CAPNS1, CAPRIN1, CAPRIN2, CAPZA2, CARD10, CARD11, CARD19, CARD9, CARHSP1, CARHSP1-DT, CARM1, CARMIL2, CARMIL3, CARNS1, CARS2, CASC2, CASD1, CASKIN1, CASP2,
CASR, CAST, CASZ1, CATSPER2, CATSPERE, CATSPERG, CATSPERZ, CAV1, CAV2, CAV2-DT, CAVIN3, CBARP, CBFA2T3, CBFB, CBL, CBLB, CBLN1, CBLN4, CBR3-AS1, CBX3, CBX4, CBX7, CBX8, CC2D1A, CC2D1B,
CC2D2B, CCAR2, CCDC102B, CCDC106, CCDC126, CCDC13-AS2, CCDC136, CCDC137, CCDC142, CCDC144A, CCDC144CP, CCDC144NL, CCDC148, CCDC149, CCDC154, CCDC157, CCDC162P, CCDC17, CCDC178, CCDC194, CCDC3, CCDC34, CCDC38, CCDC40, CCDC42,
CCDC47, CCDC62, CCDC69, CCDC71, CCDC74A, CCDC78, CCDC85C, CCDC88B, CCDC88C, CCDC88C-DT, CCDC91, CCDC92, CCDC92B, CCDC93, CCER1, CCER2, CCKBR, CCL28, CCM2L, CCN1, CCN5, CCNA1, CCND2, CCND3, CCNE1,
CCNE2, CCNF, CCNG2, CCNI, CCNJL, CCNL1, CCNL2, CCNQ, CCNYL2, CCNYL6, CCR10, CCSER1, CCT6P1, CCT7, CCZ1B, CD109-AS1, CD164, CD164L2, CD200, CD247, CD248, CD276, CD302, CD320, CD37,
CD46P1, CD47, CD58, CD6, CD63, CD63-AS1, CD81, CD81-AS1, CD82, CD83, CD8A, CD9, CD99L2, CD99P1, CDC14B, CDC16, CDC20B, CDC25A, CDC25B, CDC34, CDC37, CDC42, CDC42BPA, CDC42BPB, CDC42BPG,
CDC42EP1, CDC42EP2, CDC42EP3, CDC42EP4, CDC42SE2, CDCA2, CDCA7, CDCP1, CDH13-AS2, CDH18-AS1, CDH2, CDH20, CDH23, CDH24, CDH3, CDH4, CDH7, CDH8, CDHR1, CDIPT, CDIPTOSP, CDK10, CDK13, CDK14, CDK17,
CDK2AP1, CDK2AP2, CDK5, CDK5R1, CDK6, CDK9, CDKL1, CDKL3, CDKL5, CDKN1A, CDKN1C, CDKN2A, CDKN2AIP, CDKN2C, CDNF, CDO1, CDPF1, CDR2, CDR2-DT, CDRT15P3, CDS1, CDYL, CDYL-AS1, CDYL2, CEBPB-AS1,
CEBPG, CECR2, CELF1, CELF4, CELF5, CELF6, CELSR2, CEMIP2, CEND1, CENPA, CENPB, CENPN, CENPS, CENPS-CORT, CENPT, CENPV, CENPX, CEP112, CEP131, CEP15, CEP170, CEP170B, CEP19, CEP41, CEP55,
CEP57, CEP78, CERS1, CERS3, CERS4, CERS6, CES4A, CETN1, CFAP100, CFAP100-DT, CFAP144, CFAP184, CFAP20DC, CFAP263, CFAP276, CFAP410, CFAP418-AS1, CFAP43, CFAP46, CFAP73, CFAP74, CFAP77, CFAP90, CFAP91, CFAP92,
CFAP99, CFL1, CFLAR, CGB7, CGGBP1, CGN, CGNL1, CH25H, CHAC1, CHAD, CHAF1B, CHCHD7, CHCT1, CHD3, CHD4, CHD5, CHD6, CHD9, CHDH, CHFR, CHGA, CHID1, CHKB, CHKB-DT, CHL1,
CHLSN, CHMP1A, CHMP4B, CHMP5, CHN2, CHODL, CHPF, CHPT1, CHRD, CHRDL1, CHRDL2, CHRNA4, CHRNA6, CHRNA7, CHRND, CHRNE, CHST1, CHST10, CHST12, CHST13, CHST15, CHST5, CHST6, CHST8, CHSY3,
CHTF18, CHTF8, CIAO1, CIAO3, CIAPIN1, CIB2, CIBAR1, CIBAR1-DT, CIC, CIDEA, CIDEB, CILP2, CIMAP1B, CIMAP1D, CIMAP2, CIMIP2C, CINP, CIRBP, CISD3, CISH, CISTR, CITED1, CITED2, CIZ1, CKAP4,
CKAP5, CKM, CKS2, CLASP2, CLASRP, CLBA1, CLCN3, CLCN4, CLCN7, CLDN1, CLDN10, CLDN11, CLDN16, CLDN5, CLDN6, CLDN7, CLEC12A-AS1, CLEC16A, CLEC1A, CLEC2L, CLEC4C, CLIC5, CLIP1, CLIP3, CLIP4,
CLK3, CLMB, CLMP, CLN5, CLN6, CLN8, CLN8-AS1, CLOCK, CLPP, CLPSL2, CLSTN2, CLTA, CLTB, CLTCL1, CLVS2, CLXN, CLYBL, CMBL, CMPK2, CMTM1, CMTM2, CMTM3, CMTM4, CMYA5, CNBD2,
CNEP1R1, CNGA1, CNIH2, CNIH3, CNIH3-AS2, CNKSR2, CNMD, CNN1, CNN2, CNN3, CNNM3, CNOT3, CNOT6L, CNP, CNPPD1, CNPY1, CNRIP1, CNTFR, CNTN2, CNTN4, CNTN5, CNTNAP2, CNTNAP3B, CNTNAP5, CNTNAP5-DT,
COA8, COBL, COCH, COG1, COG8, COL11A2, COL13A1, COL14A1, COL15A1, COL16A1, COL18A1, COL20A1, COL22A1, COL23A1, COL24A1, COL25A1, COL25A1-DT, COL26A1, COL27A1, COL2A1, COL4A3, COL4A4, COL5A1, COL6A2, COL8A2,
COL9A2, COL9A3, COLCA1, COLEC11, COLGALT1, COMMD6, COMMD7, COMP, COMT, COP1, COPB2-DT, COPG2, COPRS, COPS6, COPZ2, COQ10A, COQ5, COQ8A, COQ9, CORIN, CORO1A, CORO2B, CORO7, COSMOC, COTL1,
COX4I1, COX4I2, COX6B2, COX7A1, COXFA4L3, CPAMD8, CPAMD8P1, CPD, CPE, CPED1, CPLANE2, CPLX1, CPLX2, CPLX3, CPNE5, CPNE7, CPNE9, CPQ, CPSF1, CPSF3, CPSF7, CPT1A, CPT1C, CPT2, CPTP,
CPZ, CR1, CR1L, CR2, CRABP1, CRACDL, CRACR2A, CRACR2B, CRAT, CREB5, CREBBP, CREBRF, CRELD1, CRELD2, CRHR1, CRIM1, CRIM1-DT, CRIP2, CRISPLD1, CRISPLD2, CRK, CRLF1, CRLF3, CRLS1, CRMP1,
CROCC, CROCCP2, CROCCP3, CRPPA, CRTAC1, CRTC2, CRTC3, CRY2, CRYBA2, CRYBG1, CRYBG2, CRYGD, CRYGN, CRYM, CRYZL1, CRYZL2P, CRYZL2P-SEC16B, CSGALNACT1, CSK, CSMD1, CSMD2, CSNK1A1P1, CSNK1D, CSNK1E, CSNK1G2,
CSNK1G2-AS1, CSNK2A2, CSPG4P13, CSPG5, CSRNP2, CSRP1, CSRP1-AS1, CT62, CT66, CT75, CTBP1, CTBP1-DT, CTBP2, CTBS, CTDP1, CTDP1-DT, CTDSP1, CTDSP2, CTDSPL, CTHRC1, CTNNA1, CTNNA2, CTNNB1, CTNND2, CTNS,
CTPS1, CTSA, CTSD, CTSH, CTTNBP2, CTU2, CTXND1, CUEDC1, CUL2, CUL4A, CUL9, CUX1, CUX2, CWH43, CXCL1, CXCL16, CXCL6, CXCR4, CYB5A, CYB5R1, CYB5R2, CYBC1, CYBRD1, CYGB, CYLD,
CYP11A1, CYP1A1, CYP1B1, CYP24A1, CYP26A1, CYP26C1, CYP27A1, CYP27B1, CYP27C1, CYP2D6, CYP2F1, CYP2T1P, CYP2W1, CYP39A1, CYP46A1, CYP4F22, CYP51A1, CYP51A1-AS1, CYREN, CYRIB, CYSRT1, CYTH3, CYTL1, CYYR1, DAAM2,
DAB1, DAB2IP, DACT1, DACT3-AS1, DAGLA, DANCR, DAPK1, DAPK2, DAPK3, DAW1, DAZAP1, DAZL, DBF4, DBN1, DBNDD2, DBNL, DBX2, DCAF12L2, DCAF13, DCAF16, DCAF4, DCAF6, DCAKD, DCBLD2, DCDC2,
DCDC2C, DCHS1, DCHS2, DCLK1, DCLK3, DCTN1, DCUN1D1, DCUN1D2, DCUN1D4, DDAH1, DDB1, DDC, DDHD1, DDHD1-DT, DDIT4L, DDN-AS1, DDR1, DDX11L2, DDX25, DDX31, DDX42, DDX50, DDX51, DDX59, DDX6,
DEAF1, DEGS1, DENND11, DENND1B, DENND2A, DENND2B, DENND2D, DENND4A, DENND4B, DENND5A, DENND6B, DEPDC1B, DEPDC4, DEPDC7, DEUP1, DEXI, DFFB, DGCR5-1, DGCR8, DGKA, DGKD, DGKG, DGKH, DGKI, DGKK,
DGKQ, DGKZ, DGKZP1, DHCR7, DHCR7-DT, DHH-AS1, DHRS11, DHRS12, DHRS4L2, DHRS7, DHX30, DHX37, DHX9, DIABLO, DIAPH1, DIP2A, DIPK1B, DIRAS2, DIS3L, DIS3L-AS1, DISC1, DISP2, DIXDC1, DKFZP434A062, DKK3,
DLC1, DLEU2, DLG1, DLG1-AS1, DLG3, DLGAP1, DLGAP2, DLGAP3, DLGAP4, DLGAP4-AS1, DLK1, DLK2, DLX1, DLX2, DLX2-DT, DLX3, DLX4, DLX6, DMD, DMGDH, DMPK, DMRT1, DMRT2, DMRTA2, DMTN,
DMWD, DMXL1, DMXL2, DNAAF1, DNAAF3, DNAAF5, DNAAF8, DNAAF9, DNAH1, DNAH10, DNAH2, DNAH8, DNAI1, DNAI3, DNAJA1, DNAJA3, DNAJA4, DNAJA4-DT, DNAJB1, DNAJB2, DNAJB5, DNAJB5-DT, DNAJB6, DNAJC1, DNAJC22,
DNAJC4, DNAL4, DNASE1, DNLZ, DNM1, DNM1L, DNMBP, DNMT1, DNMT3A, DNMT3B, DNPEP, DNPEP-AS1, DNPH1, DNTTIP1, DOC2B, DOCK1, DOCK11, DOCK2, DOCK3, DOCK6, DOK1, DOK4, DOK5, DOK6, DOK7,
DOT1L, DPCD, DPEP1, DPEP3, DPF1, DPF3, DPH6, DPH6-DT, DPH7, DPP10, DPP10-AS1, DPP3, DPP6, DPP7, DPP9, DPPA5, DPY19L2, DPY19L2P1, DPY19L2P2, DPY19L2P4, DPY19L4, DPYD, DPYS, DPYSL2, DPYSL3,
DPYSL4, DPYSL5, DRAM1, DRAXIN, DRC1, DRC10, DRC11, DRC3, DRC5, DRD1, DRD2, DRD4, DRD5, DRGX, DSC2, DSC3, DSCAM, DSCC1, DSE, DSEL-AS1, DSG2, DST, DSTYK, DTNB, DTNBP1,
DTWD2, DTX1, DTX3, DTX4, DTYMK, DUOX1, DUOXA1, DUS1L, DUS2, DUS3L, DUSP15, DUSP16, DUSP2, DUSP22, DUSP23, DUSP4, DUSP7, DUSP9, DUT, DUT-AS1, DUX4L26, DVL1, DVL3, DYDC1, DYDC2,
DYNC1I1, DYNC1LI1, DYNC1LI2, DYNC1LI2-DT, DYNC2I2, DYNLT2, DYNLT2B, DYNLT5, DYRK1A, DYRK3, DYRK3-AS1, DYRK4, DYSF, DZIP1, E2F1, E2F3, E2F4, E2F5, E2F6, E4F1, EARS2, EBF1, EBF2, EBF4, EBP,
ECD, ECE1, ECE2, ECEL1, ECEL1P2, ECHDC1, ECHDC2, ECHS1, ECI2, ECI2-DT, ECPAS, ECT2L, EDA, EDC4, EDEM1, EDIL3-DT, EDN3, EED, EEF1A1, EEF1D, EEF2, EEF2KMT, EEFSEC, EFCAB14, EFEMP1,
EFEMP2, EFHC1, EFHC2, EFHD1, EFNA2, EFNA3, EFNA5, EFNB2, EFNB3, EGFL7, EGFLAM, EGLN2, EGR2, EHBP1-AS1, EHBP1L1, EHD2, EHD3, EHMT1, EHMT2, EI24, EID3, EIF1AD, EIF2A, EIF2AK1, EIF2AK2,
EIF2D, EIF3F, EIF3FP3, EIF3J-DT, EIF3M, EIF4A3, EIF4E1B, EIF4E3, EIF4EBP3, EIF4G1, EIF4G2, EIF5, EIF5A, EIF5AL1, ELAC2, ELAPOR1, ELAPOR2, ELAVL1, ELAVL3, ELF1, ELF2, ELF4, ELFN2, ELK1P1, ELK3,
ELL, ELMO2, ELN, ELOA, ELOA-AS1, ELOBP2, ELOVL1, ELOVL2-AS1, ELP1, EMC1-AS1, EMC3, EMC8, EMD, EMID1, EMILIN1, EMILIN2, EMILIN3, EML1, EML2, EML3, EML5, EML6, EMP2, EMX1, EMX2,
EMX2OS, EN1, ENC1, ENGASE, ENO1, ENO1-AS1, ENO2, ENO3, ENOPH1, ENOSF1, ENPP2, ENSG00000004866, ENSG00000063587, ENSG00000103200, ENSG00000105793, ENSG00000105889, ENSG00000106540, ENSG00000118976, ENSG00000130703, ENSG00000137843, ENSG00000139323, ENSG00000142539, ENSG00000144455, ENSG00000145979, ENSG00000148362,
ENSG00000149557, ENSG00000151067, ENSG00000156273, ENSG00000158747, ENSG00000159216, ENSG00000159239, ENSG00000159247, ENSG00000159712, ENSG00000163602, ENSG00000164053, ENSG00000164616, ENSG00000166848, ENSG00000169084, ENSG00000169093, ENSG00000170919, ENSG00000171570, ENSG00000171714, ENSG00000172974, ENSG00000173366, ENSG00000174028, ENSG00000174403, ENSG00000174977, ENSG00000176007, ENSG00000176124, ENSG00000176243,
ENSG00000176700, ENSG00000177173, ENSG00000177447, ENSG00000177776, ENSG00000177822, ENSG00000178082, ENSG00000178660, ENSG00000178882, ENSG00000179082, ENSG00000179101, ENSG00000179277, ENSG00000179342, ENSG00000179899, ENSG00000180071, ENSG00000180610, ENSG00000180867, ENSG00000181101, ENSG00000181135, ENSG00000181741, ENSG00000182230, ENSG00000182347, ENSG00000182351, ENSG00000183514, ENSG00000184012, ENSG00000184303,
ENSG00000184414, ENSG00000185168, ENSG00000185960, ENSG00000186047, ENSG00000186076, ENSG00000186301, ENSG00000186369, ENSG00000188002, ENSG00000188086, ENSG00000196605, ENSG00000196741, ENSG00000197582, ENSG00000197744, ENSG00000197912, ENSG00000198134, ENSG00000198658, ENSG00000198788, ENSG00000200084, ENSG00000203414, ENSG00000203497, ENSG00000203706, ENSG00000204055, ENSG00000204071, ENSG00000204352, ENSG00000204434,
ENSG00000204791, ENSG00000204860, ENSG00000204894, ENSG00000205360, ENSG00000205716, ENSG00000206120, ENSG00000206145, ENSG00000206417, ENSG00000206549, ENSG00000213018, ENSG00000213082, ENSG00000213120, ENSG00000213232, ENSG00000213362, ENSG00000213386, ENSG00000213409, ENSG00000213434, ENSG00000213453, ENSG00000213539, ENSG00000213612, ENSG00000213630, ENSG00000213642, ENSG00000213645, ENSG00000213770, ENSG00000213866,
ENSG00000213946, ENSG00000213999, ENSG00000214077, ENSG00000214132, ENSG00000214210, ENSG00000214330, ENSG00000214455, ENSG00000214559, ENSG00000214820, ENSG00000214832, ENSG00000214867, ENSG00000215023, ENSG00000215237, ENSG00000215326, ENSG00000215440, ENSG00000215447, ENSG00000215477, ENSG00000215478, ENSG00000215493, ENSG00000215512, ENSG00000215571, ENSG00000215572, ENSG00000215802, ENSG00000215878, ENSG00000215909,
ENSG00000216285, ENSG00000216307, ENSG00000216676, ENSG00000217624, ENSG00000217950, ENSG00000218350, ENSG00000218418, ENSG00000218586, ENSG00000218672, ENSG00000219186, ENSG00000219391, ENSG00000219507, ENSG00000219700, ENSG00000220483, ENSG00000220666, ENSG00000220734, ENSG00000220884, ENSG00000221990, ENSG00000223377, ENSG00000223475, ENSG00000223495, ENSG00000223559, ENSG00000223612, ENSG00000223723, ENSG00000223745,
ENSG00000223749, ENSG00000223799, ENSG00000223878, ENSG00000223920, ENSG00000223935, ENSG00000224040, ENSG00000224079, ENSG00000224097, ENSG00000224128, ENSG00000224167, ENSG00000224277, ENSG00000224318, ENSG00000224334, ENSG00000224337, ENSG00000224430, ENSG00000224458, ENSG00000224466, ENSG00000224540, ENSG00000224555, ENSG00000224637, ENSG00000224669, ENSG00000224677, ENSG00000224680, ENSG00000224713, ENSG00000224728,
ENSG00000224806, ENSG00000224807, ENSG00000224861, ENSG00000224888, ENSG00000225028, ENSG00000225039, ENSG00000225138, ENSG00000225169, ENSG00000225238, ENSG00000225293, ENSG00000225302, ENSG00000225386, ENSG00000225398, ENSG00000225407, ENSG00000225422, ENSG00000225446, ENSG00000225510, ENSG00000225521, ENSG00000225530, ENSG00000225574, ENSG00000225585, ENSG00000225603, ENSG00000225675, ENSG00000225774, ENSG00000225871,
ENSG00000225905, ENSG00000226040, ENSG00000226054, ENSG00000226074, ENSG00000226081, ENSG00000226085, ENSG00000226200, ENSG00000226419, ENSG00000226425, ENSG00000226432, ENSG00000226435, ENSG00000226507, ENSG00000226549, ENSG00000226553, ENSG00000226564, ENSG00000226659, ENSG00000226747, ENSG00000226767, ENSG00000226819, ENSG00000226856, ENSG00000226864, ENSG00000226954, ENSG00000226986, ENSG00000227001, ENSG00000227018,
ENSG00000227036, ENSG00000227141, ENSG00000227205, ENSG00000227288, ENSG00000227376, ENSG00000227397, ENSG00000227438, ENSG00000227468, ENSG00000227491, ENSG00000227671, ENSG00000227725, ENSG00000227799, ENSG00000227817, ENSG00000227953, ENSG00000228125, ENSG00000228201, ENSG00000228259, ENSG00000228265, ENSG00000228283, ENSG00000228305, ENSG00000228323, ENSG00000228340, ENSG00000228430, ENSG00000228485, ENSG00000228612,
ENSG00000228709, ENSG00000228791, ENSG00000228956, ENSG00000228966, ENSG00000228998, ENSG00000229106, ENSG00000229107, ENSG00000229237, ENSG00000229358, ENSG00000229367, ENSG00000229485, ENSG00000229539, ENSG00000229582, ENSG00000229590, ENSG00000229666, ENSG00000229703, ENSG00000229766, ENSG00000229782, ENSG00000229836, ENSG00000229931, ENSG00000229970, ENSG00000230039, ENSG00000230079, ENSG00000230084, ENSG00000230122,
ENSG00000230183, ENSG00000230185, ENSG00000230500, ENSG00000230555, ENSG00000230626, ENSG00000230641, ENSG00000230690, ENSG00000230695, ENSG00000230756, ENSG00000230899, ENSG00000230992, ENSG00000230997, ENSG00000231147, ENSG00000231160, ENSG00000231167, ENSG00000231184, ENSG00000231441, ENSG00000231466, ENSG00000231536, ENSG00000231566, ENSG00000231588, ENSG00000231643, ENSG00000231711, ENSG00000231744, ENSG00000231770,
ENSG00000231808, ENSG00000231856, ENSG00000231881, ENSG00000231909, ENSG00000231916, ENSG00000232063, ENSG00000232098, ENSG00000232185, ENSG00000232187, ENSG00000232230, ENSG00000232273, ENSG00000232298, ENSG00000232332, ENSG00000232380, ENSG00000232460, ENSG00000232480, ENSG00000232549, ENSG00000232736, ENSG00000232789, ENSG00000232794, ENSG00000232912, ENSG00000233008, ENSG00000233028, ENSG00000233108, ENSG00000233183,
ENSG00000233203, ENSG00000233243, ENSG00000233246, ENSG00000233328, ENSG00000233381, ENSG00000233437, ENSG00000233639, ENSG00000233656, ENSG00000233673, ENSG00000233723, ENSG00000233827, ENSG00000233850, ENSG00000233905, ENSG00000233918, ENSG00000233951, ENSG00000233966, ENSG00000234025, ENSG00000234043, ENSG00000234233, ENSG00000234336, ENSG00000234355, ENSG00000234383, ENSG00000234509, ENSG00000234534, ENSG00000234571,
ENSG00000234629, ENSG00000234636, ENSG00000234688, ENSG00000234695, ENSG00000234699, ENSG00000234709, ENSG00000234713, ENSG00000235010, ENSG00000235058, ENSG00000235095, ENSG00000235105, ENSG00000235108, ENSG00000235159, ENSG00000235240, ENSG00000235280, ENSG00000235316, ENSG00000235338, ENSG00000235438, ENSG00000235501, ENSG00000235510, ENSG00000235554, ENSG00000235636, ENSG00000235655, ENSG00000236021, ENSG00000236107,
ENSG00000236165, ENSG00000236269, ENSG00000236333, ENSG00000236355, ENSG00000236519, ENSG00000236617, ENSG00000236816, ENSG00000236869, ENSG00000237206, ENSG00000237236, ENSG00000237264, ENSG00000237276, ENSG00000237436, ENSG00000237438, ENSG00000237517, ENSG00000237580, ENSG00000237661, ENSG00000237716, ENSG00000237782, ENSG00000237854, ENSG00000237863, ENSG00000237931, ENSG00000238045, ENSG00000238110, ENSG00000238132,
ENSG00000238275, ENSG00000238290, ENSG00000239392, ENSG00000239569, ENSG00000239881, ENSG00000239911, ENSG00000239941, ENSG00000239969, ENSG00000240006, ENSG00000240063, ENSG00000240429, ENSG00000240652, ENSG00000240761, ENSG00000241318, ENSG00000241439, ENSG00000241532, ENSG00000241622, ENSG00000241627, ENSG00000241889, ENSG00000242073, ENSG00000242242, ENSG00000242337, ENSG00000242352, ENSG00000242411, ENSG00000242440
